Organism: Homo sapiens
Source: Harmonizome dataset Pathway Commons Protein-Protein Interactions
Set type: interacting protein
Association: protein-protein associations from low-throughput or high-throughput protein-protein interaction data
Measurement: association by data aggregation

Genes (12):
AP4M1, BECN1, DLG2, EML1, GOPC, GRIA1, GRIA2, GRID2IP, GRIK2, GRIK5, MAGI2, PTPN4

Gene set: GRID2
glutamate receptor, ionotropic, delta 2. The protein encoded by this gene is a member of the family of ionotropic glutamate receptors which are the predominant excitatory neurotransmitter receptors in the mammalian brain. The encoded protein is a multi-pass membrane protein that is expressed selectively in cerebellar Purkinje cells. A point mutation in the mouse ortholog, associated with the phenotype named 'lurcher', in the heterozygous state leads to ataxia resulting from selective, cell-autonomous apoptosis of cerebellar Purkinje cells during postnatal development. Mice homozygous for this mutation die shortly after birth from massive loss of mid- and hindbrain neurons during late embryogenesis. This protein also plays a role in synapse organization between parallel fibers and Purkinje cells. Alternate splicing results in multiple transcript variants encoding distinct isoforms. Mutations in this gene cause cerebellar ataxia in humans. [provided by RefSeq, Apr 2014] (NCBI Entrez Gene Database, 2895)
Link: http://www.ncbi.nlm.nih.gov/gene/2895
